Organism: Homo sapiens
Source: miEAA, NPInter mature

microRNAs (1):
hsa-miR-106a-3p

microRNA set: RP5-955M13.3
